# ZBTB5 (zinc finger and BTB domain containing 5)

Organism: Homo sapiens
Source: ChEA3 tissue library, adipose
Content: genes co-expressed with the factor in samples of this tissue

Co-expressed genes (300):
SLC39A9, FASTKD5, SMG8, TTI1, AFG3L2, GATC, GNE, SLC9A6, TNPO3, NECAP1, PRORP, XPNPEP1, HEATR6, TP53RK, TMX2P1, FAF2, TM7SF3, LARS2, KLHL18, DHX8, PIGN, SFXN1, ZNF132, AREL1, FOCAD,
CCDC134, MKRN2, GXYLT2, CDKN1A, ATG16L1, GZF1, ZNF35, MRPS27, TRIM37, LZIC, UBE4A, YARS2, ZNF45, DDX20, GOSR2, PRPSAP2, MARS2, CLTCL1, DDX31, SNX19, C1orf74, C5orf22, FASTKD2, VANGL1, MAGT1,
STYX, ZNF17, USP38, ARMC8, STARD7, IBTK, PTPDC1, POLR2B, KBTBD6, MRPS30, ARFGEF2, AP1G1, URB2, SPRTN, CIAPIN1, MED20, ZNF79, AASDH, DCTN4, NUDT4B, NUDT4P2, HSD17B7, MIEF1, GTPBP8, SNRPN,
SLC2A6, AKAP10, TMED10, ZW10, SELENOI, SLC30A6, ZKSCAN5, ZNF229, SLC25A13, ALKBH1, POLR3B, TMEM184C, TBCCD1, SMU1, POLH, SLC19A2, MIB1, FBXO22, MRPL30, MFAP3, MTFR1, CCNT1, NCR3LG1, UNC13B, GCC1,
EXOC8, RAP1GDS1, CLPB, POLR1B, QRSL1, BZW1P2, SMIM13, AARS2, SEC23A, INTS4, DDB1, CCNG1, POLR1E, ERCC8, GFPT1, ACSF2, GBE1, FRMD8, KDM1A, ACAT2, ACOT8, RBBP9, CYP51A1, PDSS2, USP32,
AEN, TMEM97, ADAMTS12, EXOC4, MTMR4, GEMIN5, PTPN13, RANBP6, MAPK14, UBE3C, SNRNP40, TRIM35, MRPL44, PNPO, MICU1, OGFOD1, TMX2, EBP, PAFAH1B2, GTF3C4, TDG, ANKRD13C, DIABLO, SNAP47, OMA1,
DPY19L1, LYSMD1, ASCC3, FAR2, ZNF772, G3BP1, SNTB1, SLC35B4, PARS2, RIMOC1, FDXR, HADHA, NSDHL, XXYLT1, ALG2, PANK2, YME1L1, GGCX, CACUL1, INTS2, FASTKD4, GFM2, GALK2, KANSL2, DHX32,
TLCD1, CASP7, POLR3D, PTPN1, UQCC1, CAND1, MTOR, DOLK, GTF2E1, PANK1, ZNF416, AP5S1, GUF1, WDR3, FSBP, MSMO1, ZNF436, HARBI1, SPATA31H1, NDUFAF7, CAMSAP1, AL109923.1, GRPEL1, TIMM22, CCDC126,
ZYG11B, COX15, ANAPC1, RSPH9, HOMEZ, SRPRB, PPP4R1, ATRN, IARS1, TRIM32, AMER1, PDSS1, DNAI3, RRM2B, ZNF3, SYDE2, RAB3GAP1, TMEM39A, RP11-613M10.8, MRPS16, WDCP, PITRM1, FARS2, NONO, FCRLA,
NANP, PRKAR2A, FBXO10, DHTKD1, GPR180, TOMM70, MAPK6, STIMATE, LETM1, OTULIN, ALDH1B1, RBM12, LEMD3, ATP6V1A, PTCD2, STARD4, TMLHE, FCRLB, ANO10, COX10, HACD1, GS1-124K5.12, CTH, PDHX, RPUSD2,
RLIM, KYAT3, SLC25A15, ZNF280C, STK26, UHMK1, GLRX2, EARS2, PCDHGA1, TRMT2B, AP3B2, NUP35, SLC67A2, PCDHGA4, ZNF485, TMEM117, HADHB, FAM151A, XPO4, OCRL, TMEM135, FBXO34, ATG13, ACY1, AMBRA1,
DOLPP1, TAF2, NDUFS1, FBXO28, RBMXL1, AL513412.1, TEFM, HPS5, SEC23B, DDX49, LDAH, TCAIM, MRPL19, TNFRSF10B, CRCP, DDX28, ERLIN2, TASOR2, VPS25, DIP2B, HAVCR1, PKD2L1, NMT1, TBL2, CDK6
